# Advanced Urothelial Carcinoma

Organism: Homo sapiens
Source: Harmonizome dataset DisGeNET Gene-Disease Associations
Set type: disease
Association: gene-disease associations curated from genetic association studies
Measurement: genetic association by data aggregation from genome-wide association and other genetic association studies

Genes (18):
AKT1, ANKRD36B, AURKA, CD274, CRP, ERBB2, ERCC1, ERCC2, FGFR3, MTOR, NR1H2, PDCD1, PIK3CA, SART3, TP53, TWIST1, VEGFA, ZNF654

Link: https://www.disgenet.org/browser/0/1/0/C4725076
